Gene set: HP_MASTOIDITIS
Species: Homo sapiens
Database: MSigDB 2026.2.Hs, Human Phenotype Ontology
Description: Mastoiditis. Infection of the mastoid air cells, arising as a complication of otitis media or occurring in the context of unusual susceptibility to infection. []
Exact source: HP:0000265

Members (10):
PAX1 SLC39A14 MALT1 TPP2 RAG2 ITPR3 NBN IRF4 RAG1 DOCK11
